Disease: macular degeneration, age-related, 3
Species: Homo sapiens
Database: GenCC gene-disease validity submissions
Identifier: MONDO:0012145

Genes (1):
- FBLN5 (fibulin 5): moderate (autosomal dominant, Ambry Genetics)
